Organism: Homo sapiens
Source: GenCC gene-disease validity submissions

Genes (1):
- APAF1 (apoptotic peptidase activating factor 1): limited (autosomal dominant, Ambry Genetics)

Disease: depressive disorder
Identifier: MONDO:0002050
